RPS6KB1
Homo sapiens, miEAA, NPInter mature

microRNAs (22):
hsa-miR-100-3p hsa-miR-1178-3p hsa-miR-129-2-3p hsa-miR-146a-3p hsa-miR-15b-3p hsa-miR-20a-3p hsa-miR-3200-3p hsa-miR-342-3p hsa-miR-376a-3p hsa-miR-376a-5p hsa-miR-376b-3p hsa-miR-379-3p hsa-miR-425-5p hsa-miR-455-3p hsa-miR-489-3p hsa-miR-507 hsa-miR-548g-3p hsa-miR-557 hsa-miR-664a-3p hsa-miR-764 hsa-miR-767-3p hsa-miR-877-3p
